Organism: Homo sapiens
Source: DrugCentral

Targets (5):
- ADRA1A (adrenoceptor alpha 1A): pKi 5.05; gpcr
- ADRA2A (adrenoceptor alpha 2A): pKi 7.44; gpcr
- ADRA2B (adrenoceptor alpha 2B): pKi 7.37; gpcr
- ADRA2C (adrenoceptor alpha 2C): pKi 7.9; gpcr
- NISCH (nischarin): pKi 7.23; membrane receptor

Compound: rilmenidine
